# GOBP_PERIPHERAL_NERVOUS_SYSTEM_AXON_REGENERATION

Organism: Homo sapiens
Source: MSigDB 2026.2.Hs, GO biological process

peripheral nervous system axon regeneration

Members (5):
APOA4 MMP2 TSPO APOD MAP1B

Exact source: GO:0014012
